PGBD1 (Homo sapiens): relations recorded in curated interaction databases

PGBD1 interacts with ACTA2 (BioGRID) [PMID 33961781]; FAXC (BioGRID) [PMID 33961781]; MEOX2 (IntAct/BioGRID) [PMID 25416956, 25910212]; MYCBP2 (IntAct/BioGRID) [PMID 28514442, 33961781]; NR4A1 (IntAct/BioGRID) [PMID 25416956, 25910212]; PGBD2 (IntAct/BioGRID) [PMID 28514442, 33961781]; SCAND1 (IntAct/BioGRID) [PMID 25416956, 25910212, 28514442, 31515488, 32296183, 33961781]; TRAF2 (IntAct/BioGRID) [PMID 25416956, 25910212, 31515488]; ZKSCAN1 (IntAct/BioGRID) [PMID 28514442]; ZKSCAN3 (IntAct/BioGRID) [PMID 28514442, 33961781]; ZKSCAN4 (IntAct/BioGRID) [PMID 26871637, 28514442, 33961781]; ZKSCAN7 (IntAct/BioGRID) [PMID 32296183]; ZKSCAN8 (IntAct/BioGRID) [PMID 28514442, 33961781]; ZNF174 (IntAct/BioGRID) [PMID 28514442, 33961781]; ZNF213 (IntAct/BioGRID) [PMID 28514442, 33961781]; ZNF232 (IntAct/BioGRID) [PMID 28514442, 33961781]; ZNF24 (IntAct/BioGRID) [PMID 25416956, 25910212, 28514442, 31515488, 33961781]; ZNF396 (IntAct/BioGRID) [PMID 26186194, 28514442, 33961781]; ZNF397 (IntAct/BioGRID) [PMID 26186194, 28514442, 33961781]; ZNF446 (IntAct/BioGRID) [PMID 25416956, 25910212, 28514442, 31515488, 32296183, 33961781]; ZNF496 (IntAct/BioGRID) [PMID 25910212, 32296183]; ZSCAN1 (IntAct/BioGRID) [PMID 26186194, 28514442, 33961781]; ZSCAN12 (IntAct/BioGRID) [PMID 32296183]; ZSCAN18 (IntAct/BioGRID) [PMID 28514442, 32296183, 33961781]; ZSCAN20 (IntAct/BioGRID) [PMID 26186194, 28514442, 33961781].
PGBD1 interacts with ZSCAN22 (IntAct/BioGRID) [PMID 25416956, 25910212, 31515488]; ZSCAN25 (IntAct/BioGRID) [PMID 28514442]; ZSCAN32 (IntAct/BioGRID) [PMID 26186194, 28514442, 32296183, 33961781].